Disease: Iron measurement
Species: Homo sapiens
Database: DisGeNET, all sources
UMLS: C0337439
Class: Laboratory Procedure

Score 0.1 to 0.3 (12):
HFE SLC17A1 TF TFR2 TYR RAB6B CDV3 ABCG5 TMPRSS6 LINC01609 LINC01710 LINC02548
